Organism: Mus musculus
Source: Mouse Genome Informatics, Mammalian Phenotype annotations of single-gene genotypes

Genes whose perturbation gives this phenotype (1):
- Gsc (goosecoid homeobox): Gsc<tm1Pgr>/Gsc<tm1Pgr> PMID:9533949

Phenotype: small cribriform plate
reduced size of the sieve-like structure located between the anterior cranial fossa and the nasal cavity; it is a part of the ethmoid bone and supports the olfactory bulb, which lies in the olfactory fossa
Identifier: MP:0030305
Synonyms: small ethmoid bone cribriform plate; small ethmoid bone lamina cribrosa; small horizontal lamina of ethmoid bone; small horizontal plate of ethmoid bone; small lamina cribrosa ossis ethmoidalis
Parent terms: is a abnormal cribriform plate morphology
